microRNA: hsa-miR-6783-3p
Species: Homo sapiens
Database: DIANA-TarBase v9

Targets supported by qCLASH (1):
SSH1
